Organism: Candida albicans SC5314
Source: Gene Ontology annotations
Aspect: molecular function
Evidence codes: IBA biological aspect of ancestor; IDA direct assay; IEA electronic annotation; IMP mutant phenotype; TAS traceable author statement

Genes annotated directly (8):
- CPP1: enables, IDA PMID:9398674
- MIH1: enables, IEA; IBA
- OCA1: enables, TAS PMID:18708562
- OCA6 (protein-tyrosine-phosphatase): enables, TAS PMID:18708562
- PTP2: enables, IMP PMID:39715274; IBA
- PTP3: enables, IMP PMID:39715274; IBA
- SIW14: enables, TAS PMID:18708562
- TEP1 (putative phosphatidylinositol-3,4,5-trisphosphate 3-phosphatase): enables, IEA; IBA

Genes annotated directly: enables, IBA (4):
- CAALFM_C400580WA
- CDC14
- LTP1
- PTP1

GO term: protein tyrosine phosphatase activity
Catalysis of the reaction: protein tyrosine phosphate + H2O = protein tyrosine + phosphate.
Identifier: GO:0004725
Parent terms: is a phosphoprotein phosphatase activity
Child terms with annotated genes: non-membrane spanning protein tyrosine phosphatase activity (1); MAP kinase tyrosine phosphatase activity (2)
